GO term: dolichyl pyrophosphate Glc1Man9GlcNAc2 alpha-1,3-glucosyltransferase activity
Species: Canis lupus familiaris
Database: Gene Ontology annotations
Description: Catalysis of the addition of the second glucose residue to the lipid-linked oligosaccharide precursor for N-linked glycosylation; the transfer of glucose from dolichyl phosphate glucose (Dol-P-Glc) on to the lipid-linked oligosaccharide Glc(1)Man(9)GlcNAc(2)-PP-Dol.
Identifier: GO:0042283
Synonyms: dolichyl-P-Glc:Glc1Man9GlcNAc2-PP-dolichyl glucosyltransferase activity
Parent terms: is a dolichyl-phosphate-glucose-glycolipid alpha-glucosyltransferase activity
Aspect: molecular function
Evidence codes: IBA biological aspect of ancestor; IEA electronic annotation

Genes annotated directly (1):
- ALG8 (ALG8 alpha-1,3-glucosyltransferase): enables, IBA; IEA
